Organism: Homo sapiens
Source: Harmonizome
Significance values for all gene-SNP pairs testing likelihood that SNP affects gene expression

## chr1_53895428_T_A_b38
SNP on Chromosome 1 (Genotype Tissue Expression, rs6695918)
Genes: DIDO1

## chr15_51349550_T_C_b38
SNP on Chromosome 15 (Genotype Tissue Expression, rs7167696)
Genes: GLDN

## chr19_46471142_C_G_b38
SNP on Chromosome 19 (Genotype Tissue Expression, rs3826854)
Genes: PNMA8A

## chr5_16547537_G_A_b38
SNP on Chromosome 5 (Genotype Tissue Expression, rs12187057)
Genes: RETREG1

## chr2_180963413_A_G_b38
SNP on Chromosome 2 (Genotype Tissue Expression, rs6757586)
Genes: UBE2E3

## chr6_32550743_AAAAT_A_b38
SNP on Chromosome 6 (Genotype Tissue Expression, rs143193766)
Genes: HLA-DQA2

## chr14_20489763_CG_C_b38
SNP on Chromosome 14 (Genotype Tissue Expression, rs11305802)
Genes: PPY, TEP1

## chr15_30608434_T_G_b38
SNP on Chromosome 15 (Genotype Tissue Expression, rs79226001)
Genes: GOLGA8Q, GOLGA8R

## chr14_60140098_G_A_b38
SNP on Chromosome 14 (Genotype Tissue Expression, rs400566)
Genes: PCNX4

## chr15_90104814_C_A_b38
SNP on Chromosome 15 (Genotype Tissue Expression, rs11632348)
Genes: IDH2

## chr11_34930611_T_C_b38
SNP on Chromosome 11 (Genotype Tissue Expression, rs11608116)
Genes: APIP

## chr5_80621698_A_G_b38
SNP on Chromosome 5 (Genotype Tissue Expression, rs1222809)
Genes: DHFR

## chr14_30678292_C_T_b38
SNP on Chromosome 14 (Genotype Tissue Expression, rs10139154)
Genes: SCFD1

## chr7_88693266_A_G_b38
SNP on Chromosome 7 (Genotype Tissue Expression, rs2538892)
Genes: ZNF804B

## chr1_153635640_G_C_b38
SNP on Chromosome 1 (Genotype Tissue Expression, rs28518786)
Genes: HRNR

## chr15_45278583_G_T_b38
SNP on Chromosome 15 (Genotype Tissue Expression, rs6493143)
Genes: SLC28A2

## chr9_133466061_T_C_b38
SNP on Chromosome 9 (Genotype Tissue Expression, rs75340988)
Genes: CACFD1

## chr20_5161117_G_T_b38
SNP on Chromosome 20 (Genotype Tissue Expression, rs6053166)
Genes: CDS2

## chr9_93133799_G_A_b38
SNP on Chromosome 9 (Genotype Tissue Expression, rs79379262)
Genes: NINJ1

## chr18_23553973_G_A_b38
SNP on Chromosome 18 (Genotype Tissue Expression, rs11663558)
Genes: NPC1

## chr12_98649429_A_G_b38
SNP on Chromosome 12 (Genotype Tissue Expression, rs2278361)
Genes: IKBIP

## chr7_149124970_A_G_b38
SNP on Chromosome 7 (Genotype Tissue Expression, rs4727017)
Genes: ZNF282

## chr9_33290534_A_G_b38
SNP on Chromosome 9 (Genotype Tissue Expression, rs830576)
Genes: NFX1

## chr19_46471049_A_C_b38
SNP on Chromosome 19 (Genotype Tissue Expression, rs12978825)
Genes: PNMA8A

## chr19_7930092_G_A_b38
SNP on Chromosome 19 (Genotype Tissue Expression, rs34360510)
Genes: TIMM44

## chr4_16141208_G_A_b38
SNP on Chromosome 4 (Genotype Tissue Expression, rs4159)
Genes: PROM1

## chr8_32575235_G_T_b38
SNP on Chromosome 8 (Genotype Tissue Expression, rs2466077)
Genes: NRG1

## chr19_50891030_C_T_b38
SNP on Chromosome 19 (Genotype Tissue Expression, rs2739482)
Genes: KLK4

## chr1_74724163_T_C_b38
SNP on Chromosome 1 (Genotype Tissue Expression, rs1424671)
Genes: CRYZ, TYW3

## chr15_76059363_C_G_b38
SNP on Chromosome 15 (Genotype Tissue Expression, rs2959852)
Genes: NRG4


Collection: GTEx eQTL 2025
